Gene list: Energy Metabolism
Species: Homo sapiens
Database: Enrichr library PhenGenI Association 2021
Set type: genes mapped to variants associated with a trait
Resource: https://www.ncbi.nlm.nih.gov/gap/phegeni

Genes (27):
BRAT1 SMYD3 RPL4P5 UMAD1 PPM1H RASSF10 TBXAS1 BMAL1 LINC01248 RASEF CPT1A MTCL1 MPHOSPH6 CDHR3 ACTG1P14 CDH13 MOXD1 CFAP77 KCNB1 MATK DYNC1I1 RPS4XP19 PATJ COLEC12 CHRNA3
S100P LINC01249
